Organism: Macaca mulatta
Source: Gene Ontology annotations
Aspect: biological process
Evidence codes: IEA electronic annotation

Genes annotated directly (1):
- TNF (tumor necrosis factor): involved in, IEA

GO term: chronic inflammatory response to antigenic stimulus
A chronic inflammatory response to an antigenic stimulus. A chronic inflammatory response persists indefinitely during days, weeks, or months in the life of an individual.
Identifier: GO:0002439
Parent terms: is a inflammatory response to antigenic stimulus; is a chronic inflammatory response
